GO term: acyltransferase activity, transferring groups other than amino-acyl groups
Species: Candida parapsilosis CDC317
Database: Gene Ontology annotations
Description: Catalysis of the transfer of an acyl group, other than amino-acyl, from one compound (donor) to another (acceptor).
Identifier: GO:0016747
Synonyms: transferase activity, transferring acyl groups other than amino-acyl groups
Parent terms: is a acyltransferase activity
Child terms with annotated genes: acetyl-CoA C-acyltransferase activity (1); 3-oxoacyl-[acyl-carrier-protein] synthase activity (1); fatty acid elongase activity (1); acetyltransferase activity (10); palmitoyltransferase activity (1); serine O-acyltransferase activity (1); succinyltransferase activity (1); protein-cysteine S-acyltransferase activity (1); lipoyl(octanoyl) transferase activity (1); sphingosine N-acyltransferase activity (1); peptide butyryltransferase activity (1); protein N-acyltransferase activity (6); NAD-dependent protein lysine deacylase activity (1)
Aspect: molecular function
Evidence codes: IEA electronic annotation

Genes annotated directly: enables, IEA (25):
- HAT1 (histone acetyltransferase catalytic subunit)
- CPAR2_206840 (peptide alpha-N-acetyltransferase complex B subunit)
- SPT10 (Spt10p)
- CPAR2_200440 (peptide alpha-N-acetyltransferase complex A subunit)
- CPAR2_805890 (uncharacterized protein)
- CPAR2_401220 (peptide alpha-N-acetyltransferase)
- POT1 (acetyl-CoA C-acyltransferase)
- MET2 (homoserine O-acetyltransferase)
- CEM1 (fatty acid synthase)
- GNA1 (glucosamine 6-phosphate N-acetyltransferase)
- CPAR2_403930 (GNAT family N-acetyltransferase)
- CPAR2_301830 (GNAT family N-acetyltransferase)
- FOX3 (Fox3p)
- GCN5 (histone acetyltransferase)
- ERG10 (acetyl-CoA C-acetyltransferase)
- CPAR2_205980 (esterase/lipase family protein)
- CPAR2_202100 (ribosome biosynthesis protein)
- CPAR2_503080 (diacylglycerol O-acyltransferase)
- CPAR2_203180 (uncharacterized protein)
- CPAR2_700150 (polyamine acetyltransferase)
- ARE2 (sterol acyltransferase)
- NAT5 (peptide alpha-N-acetyltransferase subunit)
- HPA2 (D-amino-acid N-acetyltransferase)
- CPAR2_203640 (uncharacterized protein)
- LRO1 (phospholipid:diacylglycerol acyltransferase)

Further genes annotated to more specific terms (10):
- LAC1 (Lac1p)
- ESA1 (NuA4 histone acetyltransferase complex catalytic subunit)
- OCT1
- CPAR2_108550 (lipoyl(octanoyl) transferase)
- AKR1 (palmitoyltransferase)
- CPAR2_807310 (uncharacterized protein)
- RTT109 (H3 histone acetyltransferase)
- KGD2 (alpha-ketoglutarate dehydrogenase)
- CPAR2_404210 (acetyltransferase)
- CPAR2_803900 (uncharacterized protein)
